Colon_Bertucci04_244genes
Homo sapiens, GeneSigDB

Suppl. Table 2 : List of cDNA clones differentially expressed between metastatic cancer samples (n=9) and non metastatic cancer samples (n=13).

Tissue: Colon
Study organism: Human
Platform: Custom cDNA Array
Source paper: PMID 14973550, SuppTable21

Genes (217):
LRP1, TPM1, DUSP1, RPL39, DVL1, OAS1, NPM1, RPS3A, PFDN2, DSC2, RARB, TAF12, COQ8A, KRT23, HPN, RPS27L, TUBA1B, WWTR1, RPS14, HSPA9, IFNAR1, RPL30, CTSS, UBE4A, RPA3,
RPL6, RPL5, CSE1L, FGB, DYNLT1, PHB1, H4C15, NDUFA1, P4HA1, IFNGR2, CCNB2, ATP7A, FGA, PCSK7, UBE2T, ERBB4, MYF6, GATA6, TP53BP2, EPCAM, PTPRC, CHCHD2, LIMS4, ABCA5, HNRNPC,
ATP6V0B, HSPD1, GTF2H4, UBE2D3, MORF4L2, C4BPA, STC1, FHL3, SSR2, SORBS2, SRSF9, LAMB1, RPS8, NIT1, RPS6, KYAT1, CAMK2B, GRSF1, MYOM1, MYH1, SNRPB2, CSNK2A1, ATP5MC1, THOC5, CKMT2,
WASL, POTEI, MGP, CNN3, PRAME, RPS7, EEF1B2, DAD1, ATP5F1C, ATP6V1H, CASTOR2, TBCB, PRSS8, ZNF814, LRPPRC, CCNB1, MDH1, UCHL3, SMAD1, NME1, S100A12, OLA1, CYCS, UQCR11, SLPI,
PPIA, PRR29, CACUL1, GFRA2, TUBB2B, RPL31, COX7C, COX5B, COPZ2, ERGIC1, RPL15, CYP19A1, NOTCH2NLA, TNNC1, SCO1, BCKDK, ZNF721, KPNA1, NGB, CNTN1, CKS2, IRF2, ERCC4, COL6A2, SFN,
COX7A2, SLC25A26, RRM2, COPB1, IGF1R, TXN, GPSM3, HELZ, RHEB, IDH1, VAV1, RPS19, LAMA3, AMPD1, RCAN1, RPS23, AL928654.7, ZNF607, XRCC5, PIK3CA, PRPF40A, NDUFA6, HOXA1, CCL11, SRP19,
CKB, CAPN12, SP110, RPS15A, FXR2, EGF, DEK, SRP72, SLC17A7, RPS21, PTPRN2, F5, DDX59, COX6B1, B2M, THPO, RPL29, GJB2, ID4, ZDHHC1, NDUFA9, IQGAP1, TP53, CA3, NEK6,
ZNF117, TM4SF5, EPB41L4B, COX7A2L, GTF2F1, SKP1, AKR1C3, ADD1, TM4SF1, RPL10A, DCN, LTBP4, DMWD, TMEM14C, TAL1, PSG2, RPS28, CDH17, DSG1, CD1C, CSGALNACT2, TCF3, FAM3A, RPL24, ZFPL1,
COX7B, RAPGEF1, ENO1, CLEC4M, PDPK1, HMGA2, ANXA6, RNF181, IFI44L, RPL3, SEPTIN2, RYR3, PSMC2, NTRK2, COXFA4, ESD, MYL1
